# tenoxicam

Organism: Homo sapiens
Source: DSigDB
Evidence: PubChem bioassay activity

Targets (1):
- BAZ2B (bromodomain adjacent to zinc finger domain 2B): Potency 50.1187 uM
